Organism: Homo sapiens
Source: miEAA, GO Annotations indirect mature

microRNAs (1):
- hsa-let-7i-5p

microRNA set: BMP signaling pathway involved in nephric duct formation (GO:0071893)
